Gene list: both down by AE and TAF1 shRNA
Species: Homo sapiens
Database: Enrichr library Enrichr Users Contributed Lists 2020
Set type: gene lists contributed by users
Resource: https://maayanlab.cloud/Enrichr

Genes (1107):
SLC39A14, BOP1, DANCR, TXNDC5, NUP133, TXLNG, PCNA, RBM3, USP37, CISD2, KIF1C, SARS2, BDH1, TMEM97, TRIM71, EXOSC10, CENPN, BRIP1, RAD21, RPF2, KIF18A, GPATCH1, GUF1, HNRNPL, NEMP1,
TUBG1, NR2F6, BBS5, SUV39H1, HHIPL1, PAK1IP1, GINS3, MCM2, CD3D, GART, ANKLE2, BAZ1B, PRDX3, SLC4A7, EARS2, MCMBP, ZC3H13, BCLAF1, DEPDC1, ALG8, EIF2B1, FLVCR1, CLN6, KMT5A, FANCC,
ACACA, XPNPEP3, ACSL3, DCAF4L2, TERT, ADNP2, PTPRF, UNK, RUMY2, NSD1, NARS2, MAP6D1, MRAS, PLXNA1, GAL, WDR43, SNRPA, GMDS, MATR3, WDR12, NUP205, GTF3C3, ZNF142, PEX5, PSIP1,
SLC25A12, NELFA, THRAP3, RBBP7, ACLY, AMER1, CDC7, CEP72, DHCR24, KYAT1, BMS1, PPAN, SCARB1, SSBP4, ESF1, CHRDL1, KCNJ11, TAOK3, NCBP1, ACAT2, EIF2B5, RFC5, FHOD1, TFDP3, KIF15,
TXNDC16, TMEM62, API5, TMEM161A, UTP20, XXYLT1, IFITM2, ZWILCH, SMO, SHROOM1, RBM10, UBE2E2, UQCC1, SENP2, LRRC34, FASTKD3, GINS1, CCNA2, BFAR, ARMC6, POLR3A, SIX2, SNRPF, CHCHD6, BLMH,
UHRF1, CYB5A, SMAD5, CMSS1, PTGFRN, SNRNP48, LONP1, CC2D2A, DUS3L, EXO1, KIRREL2, ZNF202, GFRA3, TIMM50, DHX34, DDX39A, WBP11, B3GLCT, NMT1, VSIG10, RAD51C, PRPF3, XPOT, METTL2A, NUCLEOLIN,
VWA8, SCFD2, IFRD2, FBXO43, SIVA1, APBB2, RANGAP1, TOMM70, MRPL4, CSE1L, METTL16, KCTD3, DRG1, RRP1B, SHMT2, SMC3, KCNQ4, LPIN3, DIAPH3, TRO, PES1, POLR1A, SPRED2, SLC25A22, UTP18,
GEMIN6, DNAJC12, IMP4, MTHFD1, SLC2A9, ANP32CP, PCGF6, PKMYT1, CCDC138, ERCC6L, MASTL, MRPL42, TNFRSF10C, LRPPRC, CCT5, PDSS1, CBS, PPID, XPO4, MTR, NSL1, MSH6, ANKRD54, ULBP2, CCNE1,
ALDH18A1, UNG, PRPS1, NIPA1, ORC6, MYOZ3, STIL, UMPS, BUD13, ORC2, SMYD5, SART3, EIF2S2, LMNB1, FADS2, LETM1, POLA1, ARHGEF3, PDHB, ARHGAP22, NOM1, RRP15, HLTF, PCK2, SLC29A2,
RUMY4, EDC4, SFXN4, CUL4B, MMS19, SMIM13, EIF4E, PGAM5, SENP3, PER2, LMTK2, PLS1, KIF4A, NUDT5, CHEK1, PDK1, EDA, WRN, POLR1B, STIP1, NPM3, BDP1, PARPBP, ELOVL6, TFAP4,
HUNK, GHR, SNRPG, CENPF, COX11, TNPO1, RAC3, NUP210, COPS8, SLC37A4, BMX, SRSF2, OGFOD1, SRSF1, KCNC4, TSPAN15, TMEM237, ULBP3, NUP153, TCP1, RBL1, TMEM268, GOT2, IL17RE, MYBBP1A,
SLC7A6, PLK1, ATPAF1, PCCB, MAP3K4, IGLL5, XRCC2, CNOT1, KDM2B, PRR11, NAA15, NCAPG, BUB3, ZNF282, PMS1, RAD51AP1, FDPS, FAM120A, CTCF, ANKRD9, WT1, VDAC2, MCM3, PASK, SSRP1,
RWDD4, SAMD1, HDAC1, TFDP1, DCUN1D4, DVL1P1, DYRK3, DESI1, MAPKAPK5, HAUS5, DHODH, INVS, HNRNPA3, PAICS, PALB2, HNRNPCL1, FAM216A, OGDH, ELAVL1, MMS22L, KLHL23, ADAMTS3, EXPH5, ERAL1, IMMT,
E2F1, MND1, STAR, CDC45, CCT3, CERS1, KATNB1, PPP5C, CD79B, LARP1, DNM1L, VDR, CDH26, SNRPD1, PATL1, SEH1L, FANCD2, HIBADH, TSFM, KIF1A, LRRCC1, POLD1, KNTC1, MRPS22, HNRNPDL,
NCAPG2, SKA1, PRC1, MIMS1, ESPL1, PA2G4, MTOR, HSPA9, LRRC45, IGSF10, CLCN5, TTI1, POP1, PACSIN2, TNFRSF10A, TOM1L1, CKAP2L, SMC4, TSPAN33, RECQL4, SLC35B4, RBM17, SLC1A5, CLSPN, KIF20B,
MLST8, PNN, DDX23, PRPS2, NDUFAF4, VAV2, DCAF4, ANXA8L1, FANCA, SHMT1, NUP107, SLC4A11, DLAT, AGMAT, CDK1, AAMP, SUDS3, KNSTRN, LBR, SUGT1, GNL3L, DAZAP1, PDCD7, RBMX, ITPRIPL1,
ZMYM1, CLASP2, SUPV3L1, DMC1, UBE2T, MYRF, TDG, PPARGC1B, SPRYD7, CYB5B, OSBPL3, WDR18, CHAC2, CEP250, SMIM7, PKN3, ICOSLG, DNAJA3, SF3B3, AIMP1, ANKS6, CD180, EPHB2, THOC1, KCNJ14,
U2AF2, PDCL3, STAG1, ADAR, AGPAT5, TOX, LLGL1, DNA2, TNFRSF10B, FOXRED1, RTEL1, KIT, TMEM218, NDC1, WIPF3, DNAJC19, SMC2, LIG1, NSMAF, PSPH, HELLS, COA7, TNFSF13B, PHF5A, NUSAP1,
THEM6, NCAPH, CEP55, INF2, TMEM185B, MTBP, NEDD1, LTV1, AGK, HSP90AB3P, SASS6, TCERG1, EEF2K, EEF1E1, ALYREF, ZWINT, SAP130, SMS, ZC3H18, ZDHHC6, PTPRCAP, MRPL22, NAA25, DCAF4L1, NFATC2,
PPM1G, MSH2, PSAT1, FARSB, URM1, ORC1, MRPL50, CAPN2, HNRNPCL4, LANCL1, CPAP, SRSF3, U2SURP, MTMR4, UBE2V2, E2F2, TMPO, TRNT1, RFC4, PIF1, TNS1, STX2, CLPP, NME1, VASH2,
OBSCN, CIT, ZMYND19, SLC7A1, INTS9, RCAN3, XTBD1, EXOSC8, CNOT9, PLPPR2, NUP160, MDC1, CUL4A, XPO6, DOK4, SMARCAD1, NAT10, DTL, DLG3, APOL6, ARL10, KLHL5, ADAT2, ABCF2, RAD54L,
CENPV, USP2, DEPTOR, PANK1, MAP4, LRRC40, PRPF31, FANCI, PUM3, RTTN, LDHB, EEA1, DDX47, BRD7, OLA1, NLE1, DFFA, SLC23A2, DPM1, TXNL4A, NVL, DCUN1D5, TMTC2, CEP152, CSTF1,
TRIM45, FH, KNOP1, BUB1, ZNF664, INCENP, GNB4, ULBP1, STK24, CDC123, DEK, REEP2, QPRT, KHSRP, ACTR6, TM7SF3, GCNT2, GALNT18, ERCC2, SPOUT1, CPSF7, RUMY3, MTA2, GINS2, ASXL1,
SLIT1, DCAF1, DNAJC11, BIN1, OPA1, MDFI, CHST3, PEX3, ERI3, RAB3B, SLC27A2, HRAS, OGDHL, ATP13A3, FBXO5, OXTR, WDHD1, COQ3, IL18R1, CENPK, RIOK1, TOE1, NOC3L, NOP56, PLA2G12A,
ZFP92, MRPL37, IPO4, INTS2, HMGXB4, POLE2, THOP1, IL18RAP, NUP85, ANXA8, SSBP1, GMPS, SYNE3, NUP43, RND2, ASNS, SELENOI, SRSF7, GSPT1, TSR1, CHAF1B, FAM111A, ODF2, IDH3A, SETSIP,
HMCES, METAP2, TRAP1, WDR35, CHML, STAU1, RFC3, NKRF, PEX14, SLC16A2, SCAMP5, UBTF, TOPBP1, GTPBP3, TSEN54, ALDH1B1, ZC3H14, ALMS1, PAQR4, SNRPD3, GNL3, DTX4, PUF60, ALDH5A1, SLC35A4,
MCM4, EME1, WDR62, NUBPL, PC, LYAR, CARM1, GTF3C1, IPO7, TIMM21, CPOX, KPNB1, SLC25A23, TRRAP, CRACR2A, MRPS34, NDRG3, GFPT1, RUVBL1, PHGDH, NUFIP1, CHST4, RAB27B, CERS4, POLR1E,
CLNS1A, SUCLA2, CCNF, POLD3, SNTB2, MRPS26, USP54, POLR3E, NUF2, SET, SRRT, SPIRE1, CFAP97, CIB2, TCEA1, ANAPC1, DNAAF5, GIMAP6, SHPK, SGO1, SLC25A15, WEE1, COPRS, ZGRF1, AURKA,
ME2, ATF4, NCAPH2, PRKCQ, RASA2, MPP2, DDX46, QRICH1, UBE2N, ZW10, EXOSC2, DIS3L, PTS, NSUN2, ITGB3BP, RBM26, DCTN6, EVC, MAGOHB, MCUR1, SCO1, RCC1, RRP1, RUMY1, ALG9,
BRCA1, SRR, MCM7, VANGL2, TCTN2, KDM5C, DDX11, TIMELESS, PPIP5K1, DUSP7, PFAS, SPAG5, MELK, SMG9, ANP32A, CASP8AP2, CDT1, UBE2K, IFT140, GEMIN2, GTF2H3, ARHGAP21, CENPH, BCAT1, RBM28,
MRPL30, CDC6, MCIDAS, OAF, ARHGAP19, RBBP8, CHST10, WDFY4, CENPE, TAP2, SAAL1, RPUSD1, PMS2, FGFR4, PDCD11, FAHD2A, ABCE1, FANCM, MRI1, RPP40, MREG, BIVM, ACOT7, NTAN1, CCDC28B,
SNHG3, MTHFD2, SNX4, SLC19A1, DDX12P, CASKIN2, SH3RF3, NKX6-1, GPX8, NTHL1, TCOF1, PECAM1, HAT1, NHSL1, GLRX3, TRIM33, NDC80, METTL2B, PGRMC2, BLVRA, RFC1, IFT172, SKA3, TPR, HPDL,
BRIX1, EXTL3, ETV4, ANKRD27, VPS36, TMED8, FAM234B, CGREF1, MRPS10, RAB6B, PANK4, ADCY3, PLCE1, ESCO2, ARHGEF25, PWP1, PDE12, CASZ1, CCDC34, MLLT6, SLC18A2, CHAF1A, USP39, MTHFD1L, SREBF1,
GRPEL2, PITX1, NIPSNAP1, RABL3, IPO5, FAHD2B, GPR153, CDCA7, PUS1, TICRR, DOLPP1, DERA, SLITRK5, ITGA2, TIMM44, POLR3G, TBCD, HCFC1, MPHOSPH10, LAMB1, RAI14, CFAP20, ARHGAP11A, EML3, HEATR3,
FEN1, SEPHS1, PAFAH1B2, RCL1, PTPN14, AKT1, CUL1, SLC38A1, RFXAP, RAB15, MRPL3, USP46, NUP155, KIF11, FARP2, ABCF2-H2BK1, ANK2, BLM, GFM1, DNAJC9, TMIE, SV2B, MPZL1, NOL7, GRWD1,
ZFP1, ZC4H2, NASP, MRPL1, DKC1, TRPM7, HMGCR, TOP2A, SPINT1, STARD13, DDX10, SESTD1, DHX57, ASF1B, SCMH1, THOC5, RPL7L1, DARS2, ERGIC1, SCYL1, POLR2H, CDCA3, SLBP, PTCD3, FAM161A,
PARP1, NUP35, CDC42BPA, HNRNPR, VANGL1, VMA21, SLC25A13, ATAD5, NRTN, ABI2, PBK, CUL2, WNK3, HSPA14, NIFK, DVL1, DUSP12, PMPCA, HSPD1, MCM8, UBA2, NRM, SLC39A10, KIF14, SNRPA1,
TCEA3, FERMT1, MAD2L1, TNFRSF10D, CELSR2, IQGAP3, ABCF1, EIF3B, UTP6, DDX18, C1QBP, LDHA, WDR3, TRIM47, RANBP1, PDE4B, NDUFS1, HSP90AB1, MCM6, RAD1, UBE2C, MRPS2, MAGOH, RPRD1A, PRIM1,
SDC1, SNRPGP15, HNRNPCL2, FAM217B, ARL9, HNRNPC, NGDN, EIF4EBP1, TMEM120B, SALL2, CD276, SDAD1, MTERF3, FBXO41, UTP15, RRM1, AK3, AURKB, PUS7L, SULT1C2, IGLL1, ARHGAP23, RRS1, SLC18B1, TOP1,
PRPF40A, ATP11C, CLCN2, TEX261, HSD17B7, TOMM40, ESD, WDR46, FIGNL1, CYFIP1, EXOSC9, RAD18, SPC24, STK39, PLCB1, SMC1A, RABGGTB, GPHN, NOL10, CIDEB, DNAJC18, RFWD3, DSCC1, KCTD15, SMPD4,
CCT4, ST14, PSMG1, WDCP, POMK, DDX21, GNE, TUBGCP4, NAA11, DNAJB12, BUB1B, CENPI, PHKA1, ACSL4, TMC7, SLC35G1, NUP58, MBTPS1, ERH, BNIP3, IFITM3, CDK5RAP2, ATAD2, KIF4B, PCID2,
FAM20B, PALM, RPS6KA4, FIRRE, PLEKHA5, DHPS, DSN1, MRTO4, POLA2, DDX1, NOP14, MTFP1, ENG, ATP6V0E2, ANGPT1, EFL1, NUDT8, SLC12A8, PRCC, DHRS11, PLTP, PLK4, CKS1B, IPO9, POLQ,
AIF1L, SCD, TTK, MKI67, PPIG, GDF1, ADSL, ANKRD40, CCDC77, SLC25A17, FAM3C, PUS7, IGSF8, PPAN-P2RY11, LYRM7, UBE2NL, PFKP, NUCKS1, HNRNPD, GCSH, WDR59, ATR, ARL1, PHACTR2, DNASE2,
HAUS6, ST18, FOXM1, BCS1L, MRPL21, FAR1, CENPU, CNOT12, RIF1, DNMT1, SACS, EXTL2, WDR76, EIF4G1, RCN1, DDX11L8, MRE11, MCCC2, RPL39L, KIF23, KTN1, PNPT1, DDI2, PDS5B, MDN1,
GPR180, SMARCD1, PRKDC, NCAPD3, PSMB2, MRPS35, POLR3D
